# SLC22A9

Organism: Homo sapiens
Source: miEAA, miRTarBase mature

microRNAs (11):
- hsa-miR-145-5p
- hsa-miR-335-3p
- hsa-miR-3925-3p
- hsa-miR-4277
- hsa-miR-5195-3p
- hsa-miR-5584-3p
- hsa-miR-6778-3p
- hsa-miR-6791-3p
- hsa-miR-6829-3p
- hsa-miR-6836-3p
- hsa-miR-6882-3p
